# Cbfa2t3 (CBFA2/RUNX1 translocation partner 3)

Organism: Mus musculus
Source: TransmiR v3, ChIP-seq

Level 1: binding at a predicted promoter (36):
mmu-let-7b, mmu-let-7c-2, mmu-mir-101c, mmu-mir-12191, mmu-mir-12192, mmu-mir-12197, mmu-mir-144, mmu-mir-185, mmu-mir-1893, mmu-mir-1945, mmu-mir-1962, mmu-mir-21a, mmu-mir-23b, mmu-mir-24-1, mmu-mir-26a-2, mmu-mir-27b, mmu-mir-3069, mmu-mir-3086, mmu-mir-3100, mmu-mir-451a, mmu-mir-484, mmu-mir-5119, mmu-mir-5136, mmu-mir-546, mmu-mir-5615-1,
mmu-mir-5620, mmu-mir-5627, mmu-mir-6899, mmu-mir-6958, mmu-mir-7001, mmu-mir-7005, mmu-mir-7012, mmu-mir-7021, mmu-mir-7655, mmu-mir-7666, mmu-mir-8114

Level 2: binding at a promoter supported by high-throughput data (114):
- mmu-let-7g
- mmu-mir-101b
- mmu-mir-103-2
- mmu-mir-1306
- mmu-mir-149
- mmu-mir-1839
- mmu-mir-1843b
- mmu-mir-1894
- mmu-mir-1902
- mmu-mir-191
- mmu-mir-1927
- mmu-mir-1929
- mmu-mir-1938
- mmu-mir-1942
- mmu-mir-1949
- mmu-mir-1957a
- mmu-mir-1960
- mmu-mir-1967
- mmu-mir-1981
- mmu-mir-1982
- mmu-mir-207
- mmu-mir-22
- mmu-mir-23a
- mmu-mir-24-2
- mmu-mir-27a
- mmu-mir-3058
- mmu-mir-3064
- mmu-mir-3066
- mmu-mir-3076
- mmu-mir-3077
- mmu-mir-3082
- mmu-mir-3084-1
- mmu-mir-3084-2
- mmu-mir-3087
- mmu-mir-3091
- mmu-mir-3097
- mmu-mir-30a
- mmu-mir-30c-2
- mmu-mir-320
- mmu-mir-3473g
- mmu-mir-3535
- mmu-mir-3618
- mmu-mir-375
- mmu-mir-425
- mmu-mir-5101
- mmu-mir-5122
- mmu-mir-5131
- mmu-mir-5133
- mmu-mir-5134
- mmu-mir-5616
- mmu-mir-6241
- mmu-mir-6371
- mmu-mir-6407
- mmu-mir-677
- mmu-mir-678
- mmu-mir-6898
- mmu-mir-6916
- mmu-mir-6920
- mmu-mir-6928
- mmu-mir-6931
- mmu-mir-6934
- mmu-mir-6935
- mmu-mir-6945
- mmu-mir-6951
- mmu-mir-6953
- mmu-mir-6956
- mmu-mir-6959
- mmu-mir-6965
- mmu-mir-6979
- mmu-mir-6986
- mmu-mir-6988
- mmu-mir-6989
- mmu-mir-6996
- mmu-mir-6997
- mmu-mir-6999
- mmu-mir-700
- mmu-mir-7002
- mmu-mir-7015
- mmu-mir-7020
- mmu-mir-7026
- mmu-mir-7030
- mmu-mir-7033
- mmu-mir-7038
- mmu-mir-7039
- mmu-mir-704
- mmu-mir-7042
- mmu-mir-7045
- mmu-mir-7046
- mmu-mir-705
- mmu-mir-706
- mmu-mir-7063
- mmu-mir-7065
- mmu-mir-7069
- mmu-mir-7079
- mmu-mir-7082
- mmu-mir-7083
- mmu-mir-7090
- mmu-mir-7116
- mmu-mir-7219
- mmu-mir-7238
- mmu-mir-744
- mmu-mir-7578
- mmu-mir-761
- mmu-mir-7647
- mmu-mir-7650
- mmu-mir-7652
- mmu-mir-7662
- mmu-mir-7664
- mmu-mir-7674
- mmu-mir-7675
- mmu-mir-8093
- mmu-mir-8101
- mmu-mir-877
- mmu-mir-9769
